Organism: Homo sapiens
Source: GenCC gene-disease validity submissions

Genes (1):
- TP53 (tumor protein p53): supportive (autosomal dominant, Orphanet) PMID:12085209

Disease: choroid plexus papilloma
Identifier: MONDO:0009837
